# dna methylation involved in gamete generation

Organism: Homo sapiens
Source: Harmonizome dataset GO Biological Process Annotations
Set type: biological process
Association: gene-biological process associations from curated gene annotations
Measurement: association by literature curation

The covalent transfer of a methyl group to C-5 of cytosine that contributes to the establishment of DNA methylation patterns in the gamete. (Gene Ontology, GO_0043046)

Genes (16):
KDM1B, PIWIL2, DNMT3A, PRMT7, TDRKH, TDRD12, PLD6, CTCFL, TDRD9, FKBP6, MAEL, PIWIL4, ASZ1, PICK1, TDRD1, TDRD5

Link: http://amigo.geneontology.org/amigo/term/GO:0043046
